Organism: Sus scrofa
Source: Gene Ontology annotations
Aspect: biological process
Evidence codes: IEA electronic annotation

Genes annotated directly (1):
- CNTNAP4 (contactin associated protein family member 4): involved in, IEA

GO term: regulation of grooming behavior
Any process that modulates the frequency, rate or extent of grooming behavior.
Identifier: GO:2000821
Synonyms: regulation of grooming behaviour
Parent terms: is a regulation of behavior
Regulates: regulates grooming behavior
